GO Biological Process GeneRIF
Organism: Drosophila melanogaster
Source: FlyEnrichr
Each entry lists genes linked to the term through PubMed papers that mention both.

mir-bft, Piezo, foi, pHCl-1, Mvl, 192347 (cellular ion homeostasis (GO:0006873))
mir-bft, Piezo, foi, Calx, Mvl, 192347 (cellular metal ion homeostasis (GO:0006875))
mir-190, w, l(2)gl, RNaseZ, Hph, sima (cellular respiration (GO:0045333))
Sxl, Unr, foxo, His2Av, Capa, Hsp70Aa (cellular response to cold (GO:0070417))
ppk, pain, CrzR, Crz, Capa (cellular response to desiccation (GO:0071465))
p53, Marf, Gadd45, rpr, E2f1, qsm (cellular response to gamma radiation (GO:0071480))
hop, Hsf, foxo, His2Av, Tusp, pho, Hsp70Aa, Spt5 (cellular response to heat (GO:0034605))
Gr64f, ban, Gr2a, yki, wts, MCU (cellular response to nutrient (GO:0031670))
CCHa2-R, mth, Akh, Ilp3, Orco, CCHa2, sun, Mondo (cellular response to nutrient levels (GO:0031669))
mir-bft, 192347, Cdlc2, Mhc, tsh, Egfr, sw, tio (cellular response to osmotic stress (GO:0071470))
ppk25, Or65a, ppk23, Hr38, CCHa1-R, Est-6, Obp69a, Or83c (cellular response to pheromone (GO:0071444))
192347, Pgam5, ATP6AP2, foxo, Ire1, CrebA, Xbp1 (cellular response to unfolded protein (GO:0034620))
trr, scu, S1P, foxo, Diedel (cellular response to virus (GO:0098586))
192347, Dh31, brat, Orco, Apc2, AstA, Capa (central nervous system formation (GO:0021556))
SCAR, Abi, cas, Abl, repo (central nervous system neuron axonogenesis (GO:0021955))
Klp10A, Cp110, yuri, cnn, Cep135, asl, ana1 (centriole elongation (GO:0061511))
koi, SRPK, klar, Cenp-C, cal1, Nlp, mud (centromere clustering (GO:0098653))
Ir41a, SPR, Gr66a, TrpA1, Mip, Ir76b, Ir93a (chemosensory behavior (GO:0007635))
192347, obst-A, obst-E, Egfr, Burs, kkv, knk (chitin biosynthetic process (GO:0006031))
192347, obst-A, obst-E, Egfr, Burs, kkv, knk (chitin catabolic process (GO:0006032))
192347, trpl, Mdr49, tsl, Gclc, spok, hh (cholesterol biosynthetic process (GO:0006695))
192347, trpl, Mdr49, tsl, Gclc, spok, hh (cholesterol catabolic process (GO:0006707))
Npc2a, Npc1a, Nct, Hr96, Appl (cholesterol homeostasis (GO:0042632))
192347, trpl, Mdr49, tsl, Gclc, spok, hh (cholesterol metabolic process (GO:0008203))
VGlut, sNPF, ITP, SLC22A, Itpr, Kap3 (choline transport (GO:0015871))
192347, if, Sdc, robo1, kon, sli, Mp (chondroitin sulfate proteoglycan biosynthetic process (GO:0050650))
rho, pip, Egfr, wit, br (chorion-containing eggshell pattern formation (GO:0030381))
Hira, Iswi, TBPH, yki, Hsp83, asf1, nej (chromatin assembly (GO:0031497))
Hira, TBPH, yki, shep, asf1, His2Av, nej (chromatin remodeling (GO:0006338))
RpL15, Dbp80, Sirt1, Dp1, nej (chromatin silencing at rDNA (GO:0000183))
lncRNA:flam, cuff, atms, wge, rhi, Panx, piwi (chromatin silencing by small RNA (GO:0031048))
vig, CTCF, Chro, su(Hw), Cp190, vig2, mod(mdg4) (chromosome organization (GO:0051276))
Hira, Top2, yem, nej, 43941 (chromosome organization involved in meiotic cell cycle (GO:0070192))
Hmr, vtd, Nipped-A, Lhr, su(Hw), asp, san, mud (chromosome separation (GO:0051304))
Klp10A, tilB, Cp110, Pkd2, Cirl, ktub, Cep135, lobo (cilium movement (GO:0003341))
192347, Fbxl4, me31B, Srrm1, Atx2 (circadian regulation of gene expression (GO:0032922))
Sirt1, DJ-1alpha, Scsalpha1, CG14740, Rift, Idh (citrate metabolic process (GO:0006101))
Sod2, hry, Indy, Mpc1, Rift (citrate transport (GO:0015746))
N, Chc, Rab5, Bub1, Rme-8, EndoA (clathrin-dependent endocytosis (GO:0072583))
NetA, Sema1a, brat, fra, Apc2, robo2, robo1, comm (commissural neuron axon guidance (GO:0071679))
